Suaeda salsa: curated Gene Ontology annotations
Source: UniProt-GOA
Evidence codes: ISS sequence or structural similarity

methionine adenosyltransferase activity (molecular function, GO:0004478)
- METK2 (S-adenosylmethionine synthase 2): enables, ISS

thioredoxin-dependent peroxiredoxin activity (molecular function, GO:0140824)
- PRXQ (Peroxiredoxin Q, chloroplastic): enables, ISS
